# PMC7032569-LSA-2019-00565 TableS5.xlsx-Sheet1-Supplemental Table S5 Hallmark Gene Set Analysis For Up-Regulated Proteins In Hypoxia Compared To Hypoxia Cystamine Condition

Organism: Homo sapiens
Source: Enrichr library Rummagene signatures
Set type: gene sets mined from supplementary tables of open-access papers
Resource: https://rummagene.com/

Labelled up (138):
- SMC2 (structural maintenance of chromosomes 2)
- FKBP5 (FKBP prolyl isomerase 5)
- TMPO (thymopoietin)
- IFIT2 (interferon induced protein with tetratricopeptide repeats 2)
- MYLK (myosin light chain kinase)
- F2 (coagulation factor II, thrombin)
- DFFA (DNA fragmentation factor subunit alpha)
- FH (fumarate hydratase)
- DLGAP5 (DLG associated protein 5)
- MCCC2 (methylcrotonyl-CoA carboxylase subunit 2)
- DNAJB9 (DnaJ heat shock protein family (Hsp40) member B9)
- POLD3 (DNA polymerase delta 3, accessory subunit)
- DUSP3 (dual specificity phosphatase 3)
- NEK7 (NIMA related kinase 7)
- CLASP1 (cytoplasmic linker associated protein 1)
- BAIAP2 (BAR/IMD domain containing adaptor protein 2)
- PRDX4 (peroxiredoxin 4)
- PRDX2 (peroxiredoxin 2)
- CPOX (coproporphyrinogen oxidase)
- PRDX3 (peroxiredoxin 3)
- GBF1 (golgi brefeldin A resistant guanine nucleotide exchange factor 1)
- NFKB1 (nuclear factor kappa B subunit 1)
- CYB5R1 (cytochrome b5 reductase 1)
- EXOSC7 (exosome component 7)
- BCAR1 (BCAR1 scaffold protein, Cas family member)
- PSPH (phosphoserine phosphatase)
- GNAI2 (G protein subunit alpha i2)
- ITPA (inosine triphosphatase)
- RASAL2 (RAS protein activator like 2)
- SMC1A (structural maintenance of chromosomes 1A)
- ECI2 (enoyl-CoA delta isomerase 2)
- ATP6V1C1 (ATPase H+ transporting V1 subunit C1)
- POLR2D (RNA polymerase II subunit D)
- GCLC (glutamate-cysteine ligase catalytic subunit)
- TOR1B (torsin family 1 member B)
- RNMT (RNA guanine-7 methyltransferase)
- HCCS (holocytochrome c synthase)
- PIN1 (peptidylprolyl cis/trans isomerase, NIMA-interacting 1)
- ARL8A (ARF like GTPase 8A)
- IDH2 (isocitrate dehydrogenase (NADP(+)) 2)
- TFAP2C (transcription factor AP-2 gamma)
- CCDC88A (coiled-coil and HOOK domain protein 88A)
- IKBKG (inhibitor of nuclear factor kappa B kinase regulatory subunit gamma)
- ANPEP (alanyl aminopeptidase, membrane)
- PSIP1 (PC4 and SRSF1 interacting protein 1)
- PRKCD (protein kinase C delta)
- NFKBIB (NFKB inhibitor beta)
- NDUFA5 (NADH:ubiquinone oxidoreductase subunit A5)
- IDH3B (isocitrate dehydrogenase (NAD(+)) 3 non-catalytic subunit beta)
- GSN (gelsolin)
- S100A9 (S100 calcium binding protein A9)
- SORD (sorbitol dehydrogenase)
- CRYAB (crystallin alpha B)
- QSOX1 (quiescin sulfhydryl oxidase 1)
- ABLIM1 (actin binding LIM protein 1)
- ITGB5 (integrin subunit beta 5)
- CPT1A (carnitine palmitoyltransferase 1A)
- NUP153 (nucleoporin 153)
- PRIM2 (DNA primase subunit 2)
- SSR3 (signal sequence receptor subunit 3)
- AIMP2 (aminoacyl tRNA synthetase complex interacting multifunctional protein 2)
- CYP51A1 (cytochrome P450 family 51 subfamily A member 1)
- IFIT1B (interferon induced protein with tetratricopeptide repeats 1B)
- GRHPR (glyoxylate and hydroxypyruvate reductase)
- CLNS1A (chloride nucleotide-sensitive channel 1A)
- USO1 (USO1 vesicle transport factor)
- EXOC2 (exocyst complex component 2)
- OPA1 (OPA1 mitochondrial dynamin like GTPase)
- MSH2 (mutS homolog 2)
- NUP107 (nucleoporin 107)
- DR1 (down-regulator of transcription 1)
- CXXC1 (CXXC finger protein 1)
- ACOT1 (acyl-CoA thioesterase 1)
- RRP9 (ribosomal RNA processing 9, U3 small nucleolar RNA binding protein)
- KIF2C (kinesin family member 2C)
- APLP1 (amyloid beta precursor like protein 1)
- RAB31 (RAB31, member RAS oncogene family)
- RELA (RELA proto-oncogene, NF-kB subunit)
- PDHB (pyruvate dehydrogenase E1 subunit beta)
- DSC1 (desmocollin 1)
- UCHL5 (ubiquitin C-terminal hydrolase L5)
- IFIT1 (interferon induced protein with tetratricopeptide repeats 1)
- NOC4L (nucleolar complex associated 4 homolog)
- COX7A2 (cytochrome c oxidase subunit 7A2)
- TRIAP1 (TP53 regulated inhibitor of apoptosis 1)
- USP8 (ubiquitin specific peptidase 8)
- IMP4 (IMP U3 small nucleolar ribonucleoprotein 4)
- ME2 (malic enzyme 2)
- RRAD (RRAD, Ras related glycolysis inhibitor and calcium channel regulator)
- CAST (calpastatin)
- NHERF1 (NHERF family PDZ scaffold protein 1)
- CALD1 (caldesmon 1)
- CYB5A (cytochrome b5 type A)
- GLA (galactosidase alpha)
- AK3 (adenylate kinase 3)
- TRIM21 (tripartite motif containing 21)
- LMAN1 (lectin, mannose binding 1)
- PPP2R1B (protein phosphatase 2 scaffold subunit Abeta)
- DLAT (dihydrolipoamide S-acetyltransferase)
- JAGN1 (jagunal vesicle mediated transporter 1)
- MGLL (monoglyceride lipase)
- EXOC4 (exocyst complex component 4)
- CDK6 (cyclin dependent kinase 6)
- DHPS (deoxyhypusine synthase)
- MRPL15 (mitochondrial ribosomal protein L15)
- EXOSC10 (exosome component 10)
- PPM1A (protein phosphatase, Mg2+/Mn2+ dependent 1A)
- GOT1 (glutamic-oxaloacetic transaminase 1)
- RNPS1 (RNA binding protein with serine rich domain 1)
- STC1 (stanniocalcin 1)
- JPT1 (Jupiter microtubule associated homolog 1)
- PTPN14 (protein tyrosine phosphatase non-receptor type 14)
- DOCK10 (dedicator of cytokinesis 10)
- ACOT2 (acyl-CoA thioesterase 2)
- NUP50 (nucleoporin 50)
- FKBP1C (FKBP prolyl isomerase family member 1C)
- EIF4E (eukaryotic translation initiation factor 4E)
- USP11 (ubiquitin specific peptidase 11)
- CYCS (cytochrome c, somatic)
- UQCRB (ubiquinol-cytochrome c reductase binding protein)
- CASP3 (caspase 3)
- TSPYL2 (TSPY like 2)
- TIMM50 (translocase of inner mitochondrial membrane 50)
- BCKDHA (branched chain keto acid dehydrogenase E1 subunit alpha)
- COX7A2P2 (cytochrome c oxidase subunit 7A2 pseudogene 2)
- FKBP1A (FKBP prolyl isomerase 1A)
- PYGM (glycogen phosphorylase, muscle associated)
- CYC1 (cytochrome c1)
- PHGDH (phosphoglycerate dehydrogenase)
- SYMPK (symplekin scaffold protein)
- SHMT1 (serine hydroxymethyltransferase 1)
- PRP4K (pre-mRNA processing factor kinase PRP4K)
- CNN2 (calponin 2)
- KIF2A (kinesin family member 2A)
- PGRMC1 (progesterone receptor membrane component 1)
- STK39 (serine/threonine kinase 39)
- TRIO (trio Rho guanine nucleotide exchange factor)
- ATP5ME (ATP synthase membrane subunit e)

Study: PMC7032569
